Organism: Rattus norvegicus
Source: Rat Genome Database disease ontology annotations
Evidence codes: ISO sequence orthology

Genes annotated directly (4):
- Camp (cathelicidin antimicrobial peptide): ISO from CTD PMID:35926563
- Mmp9 (matrix metallopeptidase 9): ISO PMID:10509643
- Trpv3 (transient receptor potential cation channel, subfamily V, member 3): ISO PMID:22189789
- Ager (advanced glycosylation end product-specific receptor): ISO PMID:21347371

Disease: rosacea
A cutaneous disorder primarily of convexities of the central part of the FACE, such as FOREHEAD; CHEEK; NOSE; and CHIN. It is characterized by FLUSHING; ERYTHEMA; EDEMA; RHINOPHYMA; papules; and ocular symptoms. It may occur at any age but typically after age 30. There are various subtypes of rosacea: erythematotelangiectatic, papulopustular, phymatous, and ocular (National Rosacea Society's Expert Committee on the Classification and Staging of Rosacea, J Am Acad Dermatol 2002; 46:584-7).
Identifier: DOID:8881
Synonyms: acne erythematosa; Acne Rosacea; acne roscea; Erythematotelangiectatic Rosacea; Granulomatous Rosacea; Ocular Rosacea
Parent terms: is a skin disease
